# female pronucleus assembly (GO:0035038)

Organism: Homo sapiens
Source: miEAA, GO Annotations indirect mature

microRNAs (11):
- hsa-miR-3163
- hsa-miR-664a-3p
- hsa-miR-4750-3p
- hsa-miR-1180-5p
- hsa-miR-6832-3p
- hsa-miR-590-5p
- hsa-miR-7114-3p
- hsa-miR-6809-3p
- hsa-miR-3662
- hsa-miR-4753-3p
- hsa-miR-7848-3p
